microRNA set: FOXD1
Species: Homo sapiens
Database: miEAA, miRTarBase mature

microRNAs (2):
hsa-miR-215-5p, hsa-miR-30a-5p
